Relations of Homo sapiens NADK2 in curated interaction databases, through Pathway Commons

NADK2 interacts with ACP6 (BioGRID) [PMID 35831314]; ACTB (BioGRID) [PMID 33961781]; ANPEP (BioGRID) [PMID 35831314]; CHN1 (BioGRID) [PMID 35831314]; CLIC4 (BioGRID) [PMID 35831314]; CLPP (BioGRID) [PMID 31056398, 32628020]; DNAJB11 (BioGRID) [PMID 22939629]; DPH2 (BioGRID) [PMID 35831314]; DYNLL1 (BioGRID) [PMID 22939629]; EFTUD2 (BioGRID) [PMID 28515276]; ELAVL1 (BioGRID) [PMID 19322201]; ERMAP (BioGRID) [PMID 22939629]; ETFRF1 (IntAct/BioGRID) [PMID 28514442, 33961781]; EVPL (BioGRID) [PMID 35831314]; FAIM (BioGRID) [PMID 35831314]; FBLIM1 (BioGRID) [PMID 35831314]; FBXO32 (BioGRID) [PMID 33462405]; FERMT2 (BioGRID) [PMID 22939629]; FOLR1 (BioGRID) [PMID 34185411]; HSPA8 (BioGRID) [PMID 32687490]; HTRA2 (BioGRID) [PMID 22939629]; IRF2BPL (BioGRID) [PMID 22939629]; KCTD9 (BioGRID) [PMID 35831314]; KIF14 (BioGRID) [PMID 31586073]; KIF20A (BioGRID) [PMID 31586073].
NADK2 interacts with LAMP1 (IntAct/BioGRID) [PMID 29568061]; MDH2 (BioGRID) [PMID 32877691]; MPST (BioGRID) [PMID 22939629]; MTPN (BioGRID) [PMID 33961781]; MTX3 (BioGRID) [PMID 33961781]; NBR1 (BioGRID) [PMID 33545068]; NPTX1 (BioGRID) [PMID 22939629]; PEDS1 (BioGRID) [PMID 22939629]; PIH1D1 (BioGRID) [PMID 28515276]; PNP (BioGRID) [PMID 22939629]; POGLUT1 (BioGRID) [PMID 35831314]; PRKN (BioGRID) [PMID 35256949, 35509820]; SEPHS1 (BioGRID) [PMID 35831314]; SIRT4 (IntAct) [PMID 25525879]; SPECC1L (BioGRID) [PMID 33961781]; STIM2 (BioGRID) [PMID 33961781]; STMN1 (BioGRID) [PMID 22939629]; SUCLA2 (BioGRID) [PMID 22939629]; TAX1BP1 (BioGRID) [PMID 33545068]; TIMM9 (BioGRID) [PMID 22939629]; TMEM177 (BioGRID) [PMID 22939629]; TRIM67 (BioGRID) [PMID 36215168]; VPS29 (BioGRID) [PMID 22939629]; ZRANB1 (BioGRID) [PMID 35944360].